Organism: Saccharomyces cerevisiae S288C
Source: Alliance of Genome Resources disease annotations
Evidence codes: IEA electronic annotation

Associated genes (1):
- DNF1 (aminophospholipid-translocating P4-type ATPase DNF1): implicated via orthology, IEA based on ATP8B1 (Hsa)

Disease: intrahepatic cholestasis of pregnancy 1
An intrahepatic cholestasis of pregnancy characterized by autosomal dominant inheritance that has material basis in mutation in the ATP8B1 gene on chromosome 18q21.
Identifier: DOID:0070228
Synonyms: ICP1; pregnancy related cholestasis 1
Parent terms: is a autosomal dominant disease; is a intrahepatic cholestasis of pregnancy
